Organism: Escherichia coli K-12
Source: Gene Ontology annotations
Aspect: molecular function
Evidence codes: IMP mutant phenotype

Genes annotated directly (1):
- uacT (urate:H(+) symporter): enables, IMP PMID:22437829

GO term: urate transmembrane transporter activity
Enables the transfer of urate from one side of a membrane to the other. Urate is the anion of uric acid, 2,6,8-trioxypurine, the end product of purine metabolism in certain mammals and the main excretory product in uricotelic animals.
Identifier: GO:0015143
Synonyms: uric acid transmembrane transporter activity
Parent terms: is a salt transmembrane transporter activity
